Disease: X-Linked Intellectual Disability
Species: Homo sapiens
Database: Comparative Toxicogenomics Database
Identifier: MESH:D038901

Marker or mechanism genes (23):
- PTCHD1 (patched domain containing 1): PMID 21091464
- GDI1 (GDP dissociation inhibitor 1): PMID 8826463, 9668174
- SYP (synaptophysin): PMID 19377476
- DLG3 (discs large MAGUK scaffold protein 3): PMID 15185169
- IQSEC2 (IQ motif and Sec7 domain ArfGEF 2): PMID 20473311
- ATRX (ATRX chromatin remodeler): PMID 19291773
- PCDH19 (protocadherin 19): PMID 18469813
- CASK (calcium/calmodulin dependent serine protein kinase): PMID 19165920, 19377476
- ZNF41 (zinc finger protein 41): PMID 14628291
- ZNF674 (zinc finger protein 674): PMID 16385466
- ARHGEF9 (Cdc42 guanine nucleotide exchange factor 9): PMID 21807943
- ZNF711 (ZFX family zinc finger ZNF711): PMID 19377476
- MAOA (monoamine oxidase A): PMID 8503438
- RAB39B (RAB39B, member RAS oncogene family): PMID 20159109
- AGTR2 (angiotensin II receptor type 2): PMID 12089445
- DIPK2B (divergent protein kinase domain 2B): PMID 21264219
- SLC6A8 (solute carrier family 6 member 8): PMID 18350323
- RAB40AL (RAB40A like): PMID 22581972
- PQBP1 (polyglutamine binding protein 1): PMID 14634649, 15024694
- OPHN1 (oligophrenin 1): PMID 17941886
- FGD1 (FYVE, RhoGEF and PH domain containing 1): PMID 11940089
- UPF3B (UPF3B regulator of nonsense mediated mRNA decay): PMID 17704778
- IL1RAPL1 (interleukin 1 receptor accessory protein like 1): PMID 18801879
